Organism: Homo sapiens
Source: miEAA, miRBase Seed family mature

microRNAs (1):
hsa-miR-2681-3p

microRNA set: AUCAUGG
